Organism: Mus musculus
Source: TFLink, small- and large-scale evidence

Targets (1):
Atn1

Transcription factor: Nr2e1 (nuclear receptor subfamily 2, group E, member 1)
